FOXO6 (forkhead box O6)
Homo sapiens, ChEA3 tissue library, innate immunity

Content: genes co-expressed with the factor in samples of this tissue

Co-expressed genes (300):
SSC5D, STXBP1, ANKRD13B, GPT2, PHF21A, OR2AG1, RIT2, ATN1, STX1B, RERE, SLC6A17, VSTM2L, RP11-123K3.4, TUBB4BP2, RP11-328P23.2, NUMBL, CTD-2105E13.6, FAM131B, RP11-583F24.6, ISX, PRAF2, RP11-321E2.9, RP11-182E14.1, CSH1, NXPH4,
RP11-403D15.1, RNF225, OR6C72P, NMS, RAB3A, ATAT1, CLSTN3, SOX12, TERF2IP, RP3-378P9.2, C11orf87, ENC1, DLG4, FRG2HP, OR9N1P, FBXL16, PTPRA, GDI1, VAT1L, FAM171A2, CHD7, COXFA4L2, DMTN, BRSK1, CLSTN1,
ADGRL1, TMEM59L, CACNG7, SBK1, FDX1P2, CASKIN1, MAPT, NRXN2, ZMYM3, KDM5B, ATCAY, CNTFR, RAPH1, PCGF2, OR4A16, PTPN13, LRRC4B, ZNF853, ATXN2, ZC3H13, LHFPL4, PDZD4, ATP1A3, SYT13, TET1P1,
GNAO1, IGFBP2, MTSS2, ADGRB2, SKOR1, MAPK8IP1, CSPG5, KAT6B, CLSTN2, RFX7, ARK2C, PCSK1N, OLFM1, CORO2B, PSD2, SLC22A17, RGMA, RP11-241I20.1, SLC25A1P3, SEPTIN5, CNIH2, GRIK5, NR2F2, TRBVB, DAB2IP,
SV2A, DOK6, NLGN3, LMTK3, TSPYL4, PALM, TRIM24, RAB6B, GDAP1L1, MEOX2, RP1-272E8.2, B4GALNT4, CTXN1, PIANP, MAGED4, SKIDA1, L1CAM, NLGN2, DPYSL5, YLPM1, RUNDC3A, NKAIN1, PODXL2, SMIM10L2A, NYAP1,
UBE2QL1, MLLT11, SEPTIN3, WASF1, BRSK2, NNAT, LINGO1, APLP1, NSG2, STMN3, SMARCC2, ADGRL3, DNER, DOK4, JPH4, TRIM67, TMEM151B, PPFIA3, PTPN5, ISLR2, CRMP1, DCHS1, KCNQ2, RGS8, SOX2,
MARCHF4, SCN3B, CACNG4, ARHGAP35, FBLL1, PKIA, CACNA1C, TUB, SYT7, ATP9A, SCD5, STMN2, LONRF2, ADCY5, RP11-622J9.1, CIZ1, ARHGEF9, STMN4, MCF2L, CLIP3, APC2, ADAMTS7, SRCIN1, DTX3, B3GAT1,
MAST1, CERS1, SALL2, RP5-1187M17.10, ADCYAP1, ATP6V1G2, APBA2, CPE, AGAP1, SOBP, SNAP91, SNAP25, KIF3C, RIMS4, RSF1, PRR36, BSN, CEND1, CDK5R1, CACNA1H, INA, CSDC2, CELF3, GOLGA2P7, DUSP26,
SEMA5B, NCAN, SLC17A6, KCTD15, DPYSL4, TSPAN7, SYT11, CRACD, TSPAN11, SMPD4P2, NAP1L5, IRX2, DPYSL3, NSG1, CALB2, CCDC184, EFNB3, MAGED4B, DBN1, KIF26B, MEX3A, ABI2, PTPRN2, IRX1, DISP3,
REEP1, KCNJ4, SLAIN1, SLIT1, NRCAM, MAGEL2, SEMA6D, CBLN1, RP11-382A20.3, NAP1L3, ZNF423, NREP, ARHGAP33, SORCS2, NDRG4, TUBB4A, CAMKV, CHD5, PREPL, NFASC, FMN2, GNG3, TAFA5, MORN4, KIF1A,
MAGED1, CDH4, IRX2-DT, POU3F3, OR2D3, FGF11, NFIX, LYPD1, TUBB2B, NGRN, MPP2, MTND1P6, ACTL6B, KLF7, CELF5, DDR1, C3P1, VPS37D, DCLK2, SGCE, JAM2, ATRX, DLG5, PRRC2B, CACHD1,
NACAD, ENO2, B4GAT1, PCDHGB6, POU4F1, CASTOR3P, KIF5A, SEZ6L, MSI2, MINDY2, WNK2, FRRS1L, ST8SIA2, PAK5, DKK3, TTC3, BAIAP3, BBS1, SHROOM2, CNR1, IRS1, NCAM2, RGMB, ELAVL4, SHC3
